Organism: Mus musculus
Source: Mouse Genome Informatics, Mammalian Phenotype annotations of single-gene genotypes

Genes whose perturbation gives this phenotype (1):
- Apoe (apolipoprotein E): Apoe<tm1Unc>/Apoe<tm1Unc> PMID:19684185

Further genes annotated to more specific terms (17):
Csf1, Dennd5b, Hps1, Hps4, Hps5, Klf15, Ldlr, Olr1, Pla2g15, Pon1, Pon2, Pon3, Rora, Scarb1, Shc1, Spp1, Tnfsf4

Phenotype: abnormal susceptibility to atherosclerosis
a change in the likelihood that an organism will develop thickening and loss of elasticity of arterial walls, involving lipid deposition and thickening of intimal layers within arteries
Identifier: MP:0005340
Synonyms: abnormal resistance to atherosclerosis; altered susceptibility to atherosclerosis
Parent terms: is a abnormal artery morphology
Child terms with annotated genes: increased susceptibility to atherosclerosis (10); decreased susceptibility to atherosclerosis (10)
